Relations of Homo sapiens CD2 in curated interaction databases, through Pathway Commons

CD2 interacts with CD247 (HPRD) [PMID 8977276]; CD2AP (IntAct/BioGRID/HPRD) [PMID 9741631, 12618476, 12690097, 17020880, 23663663]; CD2BP2 (BIND/IntAct/BioGRID/HPRD) [PMID 9741631, 9843987, 10404223, 12426371, 15105431, 16000308]; CD4 (HPRD) [PMID 7539755]; CD48 (BioGRID/HPRD) [PMID 12356317]; CD5 (BioGRID/HPRD) [PMID 10510361]; CD53 (BioGRID/HPRD) [PMID 1346273]; CD58 (BIND/IntAct/BioGRID/HPRD) [PMID 1377404, 10357807, 11575926, 21982860]; CD59 (HPRD) [PMID 1377404]; CDK16 (BIND) [PMID 12426371]; CKS1B (IntAct) [PMID 29997244]; DDX6 (BIND) [PMID 12426371]; DNAJC5 (IntAct/BioGRID) [PMID 29997244]; EP300 (IntAct) [PMID 21988832]; FYN (BIND/IntAct/BioGRID/HPRD) [PMID 1280324, 9677430]; ITK (BioGRID) [PMID 9677430]; LCK (IntAct/BioGRID/HPRD) [PMID 8551220, 9677430]; LGALS1 (BioGRID/HPRD) [PMID 10642604]; LINC00311 (BioGRID) [PMID 21988832]; LYAR (IntAct/BioGRID) [PMID 21988832]; MXD1 (HPRD) [PMID 11602341]; MYC (BioGRID) [PMID 36424410]; PSTPIP1 (IntAct/BioGRID/HPRD) [PMID 9857189, 11971877, 12530983]; PTPRC (BioGRID/HPRD) [PMID 1970422, 1976695]; SH3KBP1 (BIND/IntAct/BioGRID/HPRD) [PMID 11152963, 12618476, 12690097, 23663663].
CD2 interacts with SP1 (HPRD) [PMID 7933095]; UBC (BioGRID) [PMID 23314748].